phosphotransferase activity, phosphate group as acceptor
Dictyostelium discoideum, Gene Ontology annotations

Catalysis of the transfer of a phosphorus-containing group from one compound (donor) to a phosphate group (acceptor).

Identifier: GO:0016776
Parent terms: is a transferase activity, transferring phosphorus-containing groups
Child terms with annotated genes: inositol hexakisphosphate kinase activity (3); diphosphoinositol pentakisphosphate kinase activity (1); nucleoside diphosphate kinase activity (4); phosphomevalonate kinase activity (1); polyphosphate kinase activity (5); nucleoside triphosphate adenylate kinase activity (1); deoxynucleoside phosphate kinase activity, ATP as phosphate donor (2); nucleoside monophosphate kinase activity (7); isopentenyl phosphate kinase activity (1)
Aspect: molecular function
Evidence codes: IDA direct assay; IEA electronic annotation

Genes annotated directly (3):
- adkB (adenylate kinase): enables, IEA
- pyrK (UMP-CMP kinase): enables, IDA PMID:2156849; IEA
- adkA (adenylate kinase): enables, IEA

Further genes annotated to more specific terms (19):
act28, arpA, DDB_G0276407, DDB_G0277625, DDB_G0278493, DDB_G0283863, DDB_G0284617, DDB_G0287759, DDB_G0287839, DDB_G0288029, DDB_G0292666, DDB_G0292928, dtymk, gmkA, I6KA, ndkC-1, ndkC-2, ndkM, ppk1
